short nails
Mus musculus, Mouse Genome Informatics, Mammalian Phenotype annotations of single-gene genotypes

decrease in the length of the nails

Identifier: MP:0012399
Synonyms: brachyonychia; decreased nail length
Parent terms: is a abnormal nail morphology

Genes whose perturbation gives this phenotype (1):
- Foxn1 (forkhead box N1): Foxn1<nu>/Foxn1<nu> PMID:15610506; Foxn1<nu>/Foxn1<nu> PMID:21387539
